Relations of Homo sapiens SLC49A4 in MSigDB transcription factor motif sets, through Pathway Commons

SLC49A4 has its expression controlled by ARNT; ATF4; FOXO4; MAX; MYC; SREBF1.